Organism: Homo sapiens
Source: Rat Genome Database disease ontology annotations
Evidence codes: IAGP association of genotype and phenotype; IDA direct assay; IEP expression pattern; IGI genetic interaction; ISO sequence orthology

Genes annotated directly (8):
- ABCC2 (ATP binding cassette subfamily C member 2): susceptibility, IAGP PMID:20943283
- DPYD (dihydropyrimidine dehydrogenase): treatment, IAGP PMID:19473056; IEP PMID:23064955
- GSTM1 (glutathione S-transferase mu 1): susceptibility, IAGP PMID:19786980 | treatment, IGI PMID:20303013
- GSTT1 (glutathione S-transferase theta 1): treatment, IGI PMID:20303013
- IL1A (interleukin 1 alpha): treatment, IDA PMID:8151314; IEP PMID:7666093
- IL1B (interleukin 1 beta): treatment, IDA PMID:1331350
- PECAM1 (platelet and endothelial cell adhesion molecule 1): IDA PMID:10942385 | severity, ISO PMID:17234740
- PF4 (platelet factor 4): treatment, ISO PMID:31863655

Further genes annotated to more specific terms (3):
- FCGR3A (Fc gamma receptor IIIa)
- IL10 (interleukin 10)
- FCGR2A (Fc gamma receptor IIa)

Disease: Drug-Induced Immune Thrombocytopenia
The development of thrombocytopenia, as a result of the medicinal administration of a drug.
Identifier: DOID:9004593
Synonyms: DIIT; DITP; Drug-induced ITP; Drug-induced Thrombocytopenia; Drug-induced thrombocytopenic purpura
Parent terms: is a acquired thrombocytopenia; is a Thrombocytopenic Purpura
Child terms with annotated genes: Heparin-induced Thrombocytopenia (3)
